Organism: Homo sapiens
Source: miEAA, NPInter mature

microRNAs (5):
hsa-miR-1306-3p hsa-miR-188-3p hsa-miR-296-3p hsa-miR-342-3p hsa-miR-6866-3p

microRNA set: FAM65A
